monoatomic ion transport (GO:0006811)
Mus musculus, miEAA, GO Annotations indirect mature

microRNAs (42):
mmu-let-7b-5p, mmu-miR-17-5p, mmu-miR-206-3p, mmu-miR-148a-3p, mmu-miR-34b-5p, mmu-miR-26a-5p, mmu-miR-1192, mmu-miR-15a-5p, mmu-miR-669c-3p, mmu-miR-495-3p, mmu-miR-672-3p, mmu-miR-340-5p, mmu-miR-301b-3p, mmu-miR-130b-3p, mmu-miR-301a-3p, mmu-miR-129-5p, mmu-miR-425-5p, mmu-miR-1a-3p, mmu-miR-488-3p, mmu-miR-149-5p, mmu-miR-203-5p, mmu-miR-128-3p, mmu-miR-875-3p, mmu-miR-320-3p, mmu-miR-19a-3p,
mmu-miR-362-5p, mmu-miR-467f, mmu-miR-152-3p, mmu-miR-7b-5p, mmu-miR-19b-3p, mmu-miR-148b-3p, mmu-miR-181a-5p, mmu-miR-324-3p, mmu-miR-3097-5p, mmu-miR-297a-5p, mmu-miR-136-5p, mmu-miR-9-5p, mmu-miR-130a-3p, mmu-miR-466f-3p, mmu-miR-541-5p, mmu-miR-466q, mmu-miR-24-3p
